C5orf60 (Homo sapiens): relations recorded in curated interaction databases

C5orf60 interacts with GMCL1 (IntAct/BioGRID) [PMID 25416956]; KRT31 (IntAct/BioGRID) [PMID 25416956]; KRT40 (IntAct/BioGRID) [PMID 25416956]; KRTAP10-9 (IntAct/BioGRID) [PMID 25416956]; KRTAP3-2 (IntAct/BioGRID) [PMID 25416956]; MEPCE (BioGRID) [PMID 29845934]; NOTCH2NLA (IntAct/BioGRID) [PMID 25416956]; RNF123 (BioGRID) [PMID 29676528].